NONHSAG037979
Homo sapiens, miEAA, NPInter mature

microRNAs (43):
- hsa-miR-130a-3p
- hsa-miR-142-3p
- hsa-miR-146a-3p
- hsa-miR-146b-5p
- hsa-miR-149-3p
- hsa-miR-182-3p
- hsa-miR-186-3p
- hsa-miR-190a-5p
- hsa-miR-23a-3p
- hsa-miR-23b-3p
- hsa-miR-23c
- hsa-miR-300
- hsa-miR-3064-3p
- hsa-miR-30e-3p
- hsa-miR-3167
- hsa-miR-323a-3p
- hsa-miR-329-3p
- hsa-miR-335-3p
- hsa-miR-340-5p
- hsa-miR-362-5p
- hsa-miR-369-3p
- hsa-miR-371a-3p
- hsa-miR-376c-3p
- hsa-miR-381-3p
- hsa-miR-382-5p
- hsa-miR-452-3p
- hsa-miR-4644
- hsa-miR-4676-3p
- hsa-miR-490-3p
- hsa-miR-493-5p
- hsa-miR-519d-3p
- hsa-miR-526b-3p
- hsa-miR-532-3p
- hsa-miR-543
- hsa-miR-5590-3p
- hsa-miR-6504-3p
- hsa-miR-6866-3p
- hsa-miR-7153-5p
- hsa-miR-758-3p
- hsa-miR-760
- hsa-miR-876-5p
- hsa-miR-892c-3p
- hsa-miR-93-3p
